Organism: Homo sapiens
Source: Harmonizome dataset Pathway Commons Protein-Protein Interactions
Set type: interacting protein
Association: protein-protein associations from low-throughput or high-throughput protein-protein interaction data
Measurement: association by data aggregation

Genes (38):
ADAMTS5, ADAMTS8, ADAMTS4, ADAMTSL2, ADAMTS13, ELAVL1, ADAMTSL4, ADAMTSL1, UBC, ADAMTS14, ADAMTS17, ADAMTS7, THBS2, ADAMTS16, THBS1, ADAMTS15, THSD7A, ADAMTS9, THSD4, ADAMTS6, ADAMTS12, ADAMTS20, SEMA5A, THSD1, ADAMTS3,
ADAMTS18, SEMA5B, THSD7B, CFP, ADAMTS10, SPON1, ADAMTS19, SPON2, ADAMTSL5, ADAMTSL3, ADAMTS1, SBSPON, ADAMTS2

Gene set: B3GALTL
beta 1,3-galactosyltransferase-like. The protein encoded by this gene is a beta-1,3-glucosyltransferase that transfers glucose to O-linked fucosylglycans on thrombospondin type-1 repeats (TSRs) of several proteins. The encoded protein is a type II membrane protein. Defects in this gene are a cause of Peters-plus syndrome (PPS).[provided by RefSeq, Mar 2009] (NCBI Entrez Gene Database, 145173)
Link: http://www.ncbi.nlm.nih.gov/gene/145173
